# Areas of hypopigmentation and hyperpigmentation that do not follow Blaschko lines

Organism: Homo sapiens
Source: Human Phenotype Ontology gene annotations

Genes with this phenotype in their diseases (1):
- PCNT (pericentrin): microcephalic osteodysplastic primordial dwarfism type II (OMIM:210720)

Identifier: HP:0007402
Parent terms: is a Mixed hypo- and hyperpigmentation of the skin
